Organism: Rattus norvegicus
Source: Rat Genome Database disease ontology annotations
Evidence codes: ISO sequence orthology

Genes annotated directly (1):
- Smpd1 (sphingomyelin phosphodiesterase 1): ISO from CTD; ISO from OMIM; ISO from ClinVar PMID:12369017

Disease: Niemann-Pick disease type B
A Niemann-Pick disease characterized by visceral involvement only and survival into adulthood that has material basis in an autosomal recessive mutation of the SMPD1 gene on chromosome 11p15.4.
Identifier: DOID:0070112
Synonyms: acid sphingomyelinase deficiency, visceral type; Niemann Pick's disease type B; Niemann-Pick disease, adult non neuronopathic; Niemann-Pick disease, non neuronopathic type; Niemann-Pick disease, visceral; sphingomyelin/cholesterol lipidosis
Parent terms: is a Niemann-Pick disease
